Bronchitis
Homo sapiens, Harmonizome dataset CTD Gene-Disease Associations

A bronchial disease that is an inflammation of the bronchial tubes. It is caused by bacteria and viruses. The disease has_symptom cough with mucus, has_symptom shortness of breath, has_symptom low fever and has_symptom chest tightness. (Human Disease Ontology, DOID_6132)

Link: http://ctdbase.org/detail.go?type=disease&acc=MESH:D001991
Set type: disease
Association: gene-disease associations by manual literature curation
Measurement: association by literature curation

Genes (62):
CXCL8, IL6, TNF, IL1B, GSTP1, CSF2, CASP3, GSR, CYP1B1, CXCL1, IFNG, CXCL2, SPP1, FOS, CCL2, CXCL5, VCAM1, GSTM1, FGA, GCLC, NQO1, IL1A, NFKBIA, DUSP1, S100A9,
TP53, HMOX1, ARNT, GCLM, AHRR, TGM1, CYP1A2, TIMP1, LBP, PIR, FOSL1, SQSTM1, MAPK1, CCN2, IL18, STAT1, CLU, ATF2, TNFRSF1B, PDGFRA, NOX4, DDIT3, CCL11, CYP1A1, NOS3,
EGFR, MMP2, KRT15, PTPRG, HBEGF, MAFF, OGG1, NFKBIE, MMP8, CDKN1A, PTGS2, GPAT3
